# bladder neck obstruction

Organism: Danio rerio
Source: Alliance of Genome Resources disease annotations
Evidence codes: IEA electronic annotation

Blocked urine flow through the bladder neck, the narrow internal urethral opening at the base of the URINARY BLADDER. Narrowing or strictures of the URETHRA can be congenital or acquired. It is often observed in males with enlarged PROSTATE glands.

Associated genes (15):
- cyp19a1b (cytochrome P450 family 19 subfamily A member 1b): implicated via orthology, IEA based on CYP19A1 (Hsa)
- optn (optineurin): marker via orthology, IEA based on Optn (Rno)
- ngfb (nerve growth factor b (beta polypeptide)): implicated via orthology, IEA based on Ngf (Rno)
- mmp20a (matrix metallopeptidase 20a (enamelysin)): marker via orthology, IEA based on Mmp7 (Rno)
- ngfa (nerve growth factor a (beta polypeptide)): implicated via orthology, IEA based on Ngf (Rno)
- col1a1b (collagen, type I, alpha 1b): marker via orthology, IEA based on Col1a1 (Rno)
- adra1ab (adrenoceptor alpha 1Ab): implicated via orthology, IEA based on Adra1a (Rno)
- col1a1a (collagen, type I, alpha 1a): marker via orthology, IEA based on Col1a1 (Rno)
- hif1aa (hypoxia inducible factor 1 subunit alpha a): marker via orthology, IEA based on Hif1a (Rno)
- htr2ab (5-hydroxytryptamine receptor 2Ab): marker via orthology, IEA based on Htr2a (Rno)
- sod2 (superoxide dismutase 2, mitochondrial): marker via orthology, IEA based on Sod2 (Rno)
- cyp19a1a (cytochrome P450 family 19 subfamily A member 1a): implicated via orthology, IEA based on CYP19A1 (Hsa)
- elna (elastin a): marker via orthology, IEA based on Eln (Rno)
- htr2aa (5-hydroxytryptamine receptor 2Aa): marker via orthology, IEA based on Htr2a (Rno)
- hif1ab (hypoxia inducible factor 1 subunit alpha b): marker via orthology, IEA based on Hif1a (Rno)

Identifier: DOID:13948
Synonyms: Bladder Outlet Obstruction; obstruction of bladder neck or vesicourethral orifice; urinary bladder neck obstruction
Parent terms: is a urethral obstruction; is a bladder disease; is a urinary tract obstruction
